microRNA set: Synaptic vesicle cycle
Species: Homo sapiens
Database: miEAA, KEGG mature

microRNAs (801):
hsa-let-7a-5p hsa-let-7b-5p hsa-let-7c-5p hsa-let-7d-5p hsa-let-7e-5p hsa-let-7f-5p hsa-let-7g-5p hsa-let-7i-5p hsa-miR-1-3p hsa-miR-100-5p hsa-miR-103a-2-5p hsa-miR-103a-3p hsa-miR-106a-5p hsa-miR-106b-5p hsa-miR-10a-3p hsa-miR-1180-5p hsa-miR-1183 hsa-miR-1184 hsa-miR-1205 hsa-miR-1207-5p hsa-miR-122-5p hsa-miR-1224-3p hsa-miR-1224-5p hsa-miR-1225-3p hsa-miR-1226-3p
hsa-miR-1228-3p hsa-miR-1229-3p hsa-miR-1231 hsa-miR-1236-3p hsa-miR-1236-5p hsa-miR-1237-3p hsa-miR-1237-5p hsa-miR-124-3p hsa-miR-1247-3p hsa-miR-1248 hsa-miR-1249-5p hsa-miR-1250-3p hsa-miR-1252-5p hsa-miR-1255a hsa-miR-1255b-5p hsa-miR-125a-3p hsa-miR-125b-2-3p hsa-miR-1260a hsa-miR-1260b hsa-miR-1262 hsa-miR-1264 hsa-miR-1267 hsa-miR-1272 hsa-miR-1273h-3p hsa-miR-1273h-5p
hsa-miR-1275 hsa-miR-1276 hsa-miR-1277-5p hsa-miR-128-1-5p hsa-miR-128-2-5p hsa-miR-128-3p hsa-miR-1283 hsa-miR-1304-5p hsa-miR-1306-5p hsa-miR-130a-3p hsa-miR-130b-3p hsa-miR-132-3p hsa-miR-1321 hsa-miR-1322 hsa-miR-1324 hsa-miR-1343-3p hsa-miR-1343-5p hsa-miR-135a-5p hsa-miR-136-5p hsa-miR-137-3p hsa-miR-138-1-3p hsa-miR-140-3p hsa-miR-141-5p hsa-miR-142-3p hsa-miR-142-5p
hsa-miR-143-3p hsa-miR-143-5p hsa-miR-1468-3p hsa-miR-147a hsa-miR-148a-5p hsa-miR-148b-3p hsa-miR-149-3p hsa-miR-150-5p hsa-miR-151a-5p hsa-miR-151b hsa-miR-1538 hsa-miR-155-5p hsa-miR-15a-3p hsa-miR-15a-5p hsa-miR-15b-3p hsa-miR-15b-5p hsa-miR-16-2-3p hsa-miR-16-5p hsa-miR-17-3p hsa-miR-17-5p hsa-miR-181a-5p hsa-miR-181b-2-3p hsa-miR-181b-3p hsa-miR-181b-5p hsa-miR-181c-5p
hsa-miR-181d-5p hsa-miR-1825 hsa-miR-1827 hsa-miR-183-5p hsa-miR-186-3p hsa-miR-186-5p hsa-miR-188-5p hsa-miR-18a-3p hsa-miR-1908-5p hsa-miR-190a-3p hsa-miR-1910-3p hsa-miR-1910-5p hsa-miR-1914-5p hsa-miR-1915-3p hsa-miR-192-3p hsa-miR-192-5p hsa-miR-193b-3p hsa-miR-194-3p hsa-miR-194-5p hsa-miR-195-3p hsa-miR-195-5p hsa-miR-196a-5p hsa-miR-196b-5p hsa-miR-199a-5p hsa-miR-199b-5p
hsa-miR-19a-3p hsa-miR-19a-5p hsa-miR-19b-1-5p hsa-miR-19b-2-5p hsa-miR-19b-3p hsa-miR-200b-3p hsa-miR-200c-3p hsa-miR-202-3p hsa-miR-203a-5p hsa-miR-204-5p hsa-miR-205-5p hsa-miR-206 hsa-miR-208a-5p hsa-miR-208b-5p hsa-miR-20a-3p hsa-miR-20a-5p hsa-miR-20b-5p hsa-miR-211-3p hsa-miR-211-5p hsa-miR-2113 hsa-miR-212-5p hsa-miR-214-3p hsa-miR-215-5p hsa-miR-218-5p hsa-miR-219b-3p
hsa-miR-221-3p hsa-miR-221-5p hsa-miR-224-5p hsa-miR-2276-5p hsa-miR-2277-5p hsa-miR-2355-5p hsa-miR-23b-3p hsa-miR-24-3p hsa-miR-2467-3p hsa-miR-25-3p hsa-miR-25-5p hsa-miR-26b-5p hsa-miR-27a-5p hsa-miR-299-5p hsa-miR-29b-1-5p hsa-miR-301a-3p hsa-miR-301b-3p hsa-miR-302a-3p hsa-miR-302a-5p hsa-miR-302b-3p hsa-miR-302c-3p hsa-miR-302d-3p hsa-miR-302e hsa-miR-302f hsa-miR-3064-3p
hsa-miR-3064-5p hsa-miR-3065-3p hsa-miR-30a-3p hsa-miR-30a-5p hsa-miR-30b-3p hsa-miR-30b-5p hsa-miR-30c-1-3p hsa-miR-30c-2-3p hsa-miR-30c-5p hsa-miR-30d-3p hsa-miR-30e-3p hsa-miR-31-5p hsa-miR-3120-3p hsa-miR-3122 hsa-miR-3125 hsa-miR-3130-3p hsa-miR-3133 hsa-miR-3135b hsa-miR-3140-5p hsa-miR-3141 hsa-miR-3143 hsa-miR-3145-5p hsa-miR-3148 hsa-miR-3150a-3p hsa-miR-3150b-3p
hsa-miR-3152-5p hsa-miR-3153 hsa-miR-3154 hsa-miR-3155a hsa-miR-3155b hsa-miR-3157-5p hsa-miR-3158-5p hsa-miR-3159 hsa-miR-3160-3p hsa-miR-3175 hsa-miR-3176 hsa-miR-3177-3p hsa-miR-3178 hsa-miR-3184-5p hsa-miR-3186-3p hsa-miR-3189-3p hsa-miR-3190-5p hsa-miR-32-5p hsa-miR-3200-3p hsa-miR-320a-3p hsa-miR-323b-3p hsa-miR-324-3p hsa-miR-329-3p hsa-miR-330-3p hsa-miR-330-5p
hsa-miR-331-3p hsa-miR-335-3p hsa-miR-335-5p hsa-miR-33a-3p hsa-miR-33a-5p hsa-miR-33b-5p hsa-miR-342-3p hsa-miR-346 hsa-miR-34a-5p hsa-miR-34c-5p hsa-miR-3606-3p hsa-miR-3609 hsa-miR-361-5p hsa-miR-3612 hsa-miR-3613-3p hsa-miR-3614-5p hsa-miR-3616-3p hsa-miR-3617-5p hsa-miR-3619-5p hsa-miR-362-3p hsa-miR-3622a-3p hsa-miR-3622a-5p hsa-miR-3622b-3p hsa-miR-363-3p hsa-miR-3652
hsa-miR-3665 hsa-miR-3666 hsa-miR-367-3p hsa-miR-367-5p hsa-miR-3671 hsa-miR-3674 hsa-miR-3675-3p hsa-miR-3678-3p hsa-miR-3679-3p hsa-miR-3681-5p hsa-miR-3688-5p hsa-miR-3689a-3p hsa-miR-3689b-3p hsa-miR-3689c hsa-miR-3690 hsa-miR-370-3p hsa-miR-372-3p hsa-miR-373-3p hsa-miR-374a-5p hsa-miR-374b-5p hsa-miR-375-3p hsa-miR-376a-5p hsa-miR-377-3p hsa-miR-377-5p hsa-miR-378a-3p
hsa-miR-381-3p hsa-miR-382-5p hsa-miR-383-3p hsa-miR-3910 hsa-miR-3911 hsa-miR-3913-5p hsa-miR-3915 hsa-miR-3916 hsa-miR-3919 hsa-miR-3922-3p hsa-miR-3925-3p hsa-miR-3926 hsa-miR-3927-3p hsa-miR-3934-5p hsa-miR-3941 hsa-miR-3942-3p hsa-miR-3942-5p hsa-miR-3943 hsa-miR-3960 hsa-miR-3974 hsa-miR-409-3p hsa-miR-410-3p hsa-miR-421 hsa-miR-423-3p hsa-miR-423-5p
hsa-miR-424-5p hsa-miR-4254 hsa-miR-4255 hsa-miR-4257 hsa-miR-4284 hsa-miR-4285 hsa-miR-4287 hsa-miR-4288 hsa-miR-429 hsa-miR-4292 hsa-miR-4295 hsa-miR-4305 hsa-miR-4307 hsa-miR-431-5p hsa-miR-4311 hsa-miR-4316 hsa-miR-4317 hsa-miR-432-5p hsa-miR-4325 hsa-miR-4326 hsa-miR-4418 hsa-miR-4420 hsa-miR-4423-3p hsa-miR-4423-5p hsa-miR-4430
hsa-miR-4433a-5p hsa-miR-4433b-5p hsa-miR-4436b-3p hsa-miR-4447 hsa-miR-4457 hsa-miR-4458 hsa-miR-4463 hsa-miR-4466 hsa-miR-4467 hsa-miR-4469 hsa-miR-4472 hsa-miR-4480 hsa-miR-4485-5p hsa-miR-4487 hsa-miR-4488 hsa-miR-4496 hsa-miR-449a hsa-miR-449b-5p hsa-miR-4500 hsa-miR-4503 hsa-miR-4504 hsa-miR-4506 hsa-miR-450a-1-3p hsa-miR-4510 hsa-miR-4517
hsa-miR-4523 hsa-miR-4524a-5p hsa-miR-4524b-3p hsa-miR-4524b-5p hsa-miR-4525 hsa-miR-4530 hsa-miR-4533 hsa-miR-4536-3p hsa-miR-4537 hsa-miR-4539 hsa-miR-454-3p hsa-miR-455-3p hsa-miR-4632-5p hsa-miR-4635 hsa-miR-4638-3p hsa-miR-4639-5p hsa-miR-4640-5p hsa-miR-4641 hsa-miR-4642 hsa-miR-4643 hsa-miR-4649-3p hsa-miR-4650-3p hsa-miR-4651 hsa-miR-4652-3p hsa-miR-4659a-3p
hsa-miR-4659b-3p hsa-miR-4660 hsa-miR-4662a-3p hsa-miR-4665-5p hsa-miR-4667-3p hsa-miR-4667-5p hsa-miR-4668-3p hsa-miR-4678 hsa-miR-4685-3p hsa-miR-4687-3p hsa-miR-4688 hsa-miR-4689 hsa-miR-4690-5p hsa-miR-4691-5p hsa-miR-4693-3p hsa-miR-4695-5p hsa-miR-4697-5p hsa-miR-4699-3p hsa-miR-4700-5p hsa-miR-4701-3p hsa-miR-4701-5p hsa-miR-4703-5p hsa-miR-4704-5p hsa-miR-4706 hsa-miR-4708-3p
hsa-miR-4708-5p hsa-miR-4709-3p hsa-miR-4709-5p hsa-miR-4711-5p hsa-miR-4713-5p hsa-miR-4715-3p hsa-miR-4720-3p hsa-miR-4722-5p hsa-miR-4723-5p hsa-miR-4726-3p hsa-miR-4726-5p hsa-miR-4728-5p hsa-miR-4731-5p hsa-miR-4734 hsa-miR-4739 hsa-miR-4743-5p hsa-miR-4744 hsa-miR-4745-3p hsa-miR-4747-5p hsa-miR-4749-5p hsa-miR-4754 hsa-miR-4755-3p hsa-miR-4756-5p hsa-miR-4760-5p hsa-miR-4761-3p
hsa-miR-4762-5p hsa-miR-4763-3p hsa-miR-4764-3p hsa-miR-4765 hsa-miR-4766-5p hsa-miR-4767 hsa-miR-4768-3p hsa-miR-4770 hsa-miR-4776-3p hsa-miR-4778-5p hsa-miR-4779 hsa-miR-4780 hsa-miR-4784 hsa-miR-4786-5p hsa-miR-4793-5p hsa-miR-4797-5p hsa-miR-4802-3p hsa-miR-4803 hsa-miR-4804-3p hsa-miR-484 hsa-miR-485-3p hsa-miR-485-5p hsa-miR-486-3p hsa-miR-487a-3p hsa-miR-491-5p
hsa-miR-497-3p hsa-miR-497-5p hsa-miR-499a-3p hsa-miR-499b-3p hsa-miR-5003-5p hsa-miR-5007-5p hsa-miR-5008-5p hsa-miR-500a-5p hsa-miR-501-5p hsa-miR-5010-3p hsa-miR-5010-5p hsa-miR-5011-5p hsa-miR-503-5p hsa-miR-504-3p hsa-miR-505-5p hsa-miR-508-5p hsa-miR-5087 hsa-miR-5088-3p hsa-miR-5089-5p hsa-miR-509-3-5p hsa-miR-509-5p hsa-miR-5090 hsa-miR-5091 hsa-miR-512-3p hsa-miR-513a-3p
hsa-miR-513b-5p hsa-miR-513c-3p hsa-miR-515-5p hsa-miR-516a-3p hsa-miR-516b-3p hsa-miR-5187-3p hsa-miR-5187-5p hsa-miR-5192 hsa-miR-5196-3p hsa-miR-5196-5p hsa-miR-519a-3p hsa-miR-519b-3p hsa-miR-519c-3p hsa-miR-519d-3p hsa-miR-519d-5p hsa-miR-519e-5p hsa-miR-520a-3p hsa-miR-520b-3p hsa-miR-520c-3p hsa-miR-520d-3p hsa-miR-520e-3p hsa-miR-520g-3p hsa-miR-520h hsa-miR-524-3p hsa-miR-525-3p
hsa-miR-526b-3p hsa-miR-526b-5p hsa-miR-532-3p hsa-miR-539-3p hsa-miR-541-3p hsa-miR-541-5p hsa-miR-542-3p hsa-miR-543 hsa-miR-544a hsa-miR-545-5p hsa-miR-548a-3p hsa-miR-548aa hsa-miR-548ah-5p hsa-miR-548aj-5p hsa-miR-548an hsa-miR-548ap-3p hsa-miR-548ar-3p hsa-miR-548as-3p hsa-miR-548aw hsa-miR-548az-3p hsa-miR-548az-5p hsa-miR-548c-3p hsa-miR-548e-3p hsa-miR-548e-5p hsa-miR-548f-3p
hsa-miR-548f-5p hsa-miR-548g-5p hsa-miR-548l hsa-miR-548n hsa-miR-548s hsa-miR-548t-3p hsa-miR-548t-5p hsa-miR-548u hsa-miR-548v hsa-miR-548x-5p hsa-miR-551a hsa-miR-551b-3p hsa-miR-552-3p hsa-miR-558 hsa-miR-5586-5p hsa-miR-5589-5p hsa-miR-5590-3p hsa-miR-564 hsa-miR-5681a hsa-miR-5683 hsa-miR-5689 hsa-miR-5690 hsa-miR-5692a hsa-miR-5695 hsa-miR-5698
hsa-miR-570-3p hsa-miR-5702 hsa-miR-5739 hsa-miR-574-3p hsa-miR-577 hsa-miR-578 hsa-miR-579-3p hsa-miR-583 hsa-miR-588 hsa-miR-604 hsa-miR-605-5p hsa-miR-607 hsa-miR-6072 hsa-miR-6073 hsa-miR-6077 hsa-miR-608 hsa-miR-6082 hsa-miR-6086 hsa-miR-6088 hsa-miR-6089 hsa-miR-6090 hsa-miR-6127 hsa-miR-6129 hsa-miR-6130 hsa-miR-6132
hsa-miR-6133 hsa-miR-615-3p hsa-miR-6165 hsa-miR-619-5p hsa-miR-623 hsa-miR-625-5p hsa-miR-629-3p hsa-miR-632 hsa-miR-634 hsa-miR-641 hsa-miR-642a-3p hsa-miR-642a-5p hsa-miR-642b-3p hsa-miR-642b-5p hsa-miR-644a hsa-miR-646 hsa-miR-647 hsa-miR-6499-3p hsa-miR-6499-5p hsa-miR-650 hsa-miR-6500-3p hsa-miR-6501-3p hsa-miR-6501-5p hsa-miR-6502-3p hsa-miR-6504-3p
hsa-miR-6504-5p hsa-miR-6506-5p hsa-miR-6507-3p hsa-miR-6507-5p hsa-miR-651-3p hsa-miR-6511a-5p hsa-miR-6512-3p hsa-miR-6512-5p hsa-miR-6513-5p hsa-miR-6515-5p hsa-miR-6516-3p hsa-miR-6516-5p hsa-miR-652-5p hsa-miR-653-3p hsa-miR-654-5p hsa-miR-656-5p hsa-miR-660-3p hsa-miR-663a hsa-miR-664b-3p hsa-miR-665 hsa-miR-6720-5p hsa-miR-6721-5p hsa-miR-6728-3p hsa-miR-6728-5p hsa-miR-6731-5p
hsa-miR-6733-5p hsa-miR-6735-5p hsa-miR-6736-3p hsa-miR-6736-5p hsa-miR-6739-5p hsa-miR-6740-5p hsa-miR-6742-3p hsa-miR-6743-5p hsa-miR-6744-5p hsa-miR-6746-5p hsa-miR-6747-3p hsa-miR-6748-5p hsa-miR-6749-3p hsa-miR-6749-5p hsa-miR-675-5p hsa-miR-6750-5p hsa-miR-6752-3p hsa-miR-6756-5p hsa-miR-6758-3p hsa-miR-6758-5p hsa-miR-6760-5p hsa-miR-6762-3p hsa-miR-6763-5p hsa-miR-6764-5p hsa-miR-6765-3p
hsa-miR-6766-5p hsa-miR-6767-3p hsa-miR-6769a-3p hsa-miR-6769a-5p hsa-miR-6769b-5p hsa-miR-6770-5p hsa-miR-6771-3p hsa-miR-6771-5p hsa-miR-6775-5p hsa-miR-6776-3p hsa-miR-6778-3p hsa-miR-6779-5p hsa-miR-6780a-3p hsa-miR-6780a-5p hsa-miR-6780b-3p hsa-miR-6781-5p hsa-miR-6782-5p hsa-miR-6783-3p hsa-miR-6783-5p hsa-miR-6784-5p hsa-miR-6785-5p hsa-miR-6787-5p hsa-miR-6788-5p hsa-miR-6791-3p hsa-miR-6791-5p
hsa-miR-6792-3p hsa-miR-6793-3p hsa-miR-6797-5p hsa-miR-6799-5p hsa-miR-6801-5p hsa-miR-6804-5p hsa-miR-6807-5p hsa-miR-6809-5p hsa-miR-6813-3p hsa-miR-6814-5p hsa-miR-6815-5p hsa-miR-6818-5p hsa-miR-6819-3p hsa-miR-6822-3p hsa-miR-6822-5p hsa-miR-6825-3p hsa-miR-6825-5p hsa-miR-6826-3p hsa-miR-6827-5p hsa-miR-6828-3p hsa-miR-6829-3p hsa-miR-6831-5p hsa-miR-6832-3p hsa-miR-6835-3p hsa-miR-6836-3p
hsa-miR-6836-5p hsa-miR-6837-3p hsa-miR-6838-5p hsa-miR-6840-3p hsa-miR-6842-3p hsa-miR-6844 hsa-miR-6846-5p hsa-miR-6848-5p hsa-miR-6849-3p hsa-miR-6849-5p hsa-miR-6851-3p hsa-miR-6852-5p hsa-miR-6856-5p hsa-miR-6858-5p hsa-miR-6859-5p hsa-miR-6863 hsa-miR-6865-3p hsa-miR-6865-5p hsa-miR-6866-3p hsa-miR-6867-3p hsa-miR-6868-3p hsa-miR-6869-5p hsa-miR-6870-5p hsa-miR-6873-5p hsa-miR-6875-3p
hsa-miR-6875-5p hsa-miR-6877-3p hsa-miR-6878-5p hsa-miR-6879-5p hsa-miR-6881-3p hsa-miR-6883-5p hsa-miR-6884-5p hsa-miR-6886-3p hsa-miR-6890-3p hsa-miR-6891-3p hsa-miR-6892-3p hsa-miR-6893-3p hsa-miR-6895-5p hsa-miR-7-5p hsa-miR-7106-3p hsa-miR-7106-5p hsa-miR-711 hsa-miR-7111-3p hsa-miR-7111-5p hsa-miR-7112-3p hsa-miR-7112-5p hsa-miR-7113-3p hsa-miR-7114-3p hsa-miR-7151-3p hsa-miR-7156-3p
hsa-miR-7160-3p hsa-miR-7160-5p hsa-miR-7161-5p hsa-miR-7162-3p hsa-miR-7162-5p hsa-miR-744-3p hsa-miR-744-5p hsa-miR-7515 hsa-miR-758-3p hsa-miR-760 hsa-miR-761 hsa-miR-765 hsa-miR-766-3p hsa-miR-767-3p hsa-miR-769-3p hsa-miR-7703 hsa-miR-7843-5p hsa-miR-7845-5p hsa-miR-7847-3p hsa-miR-7852-3p hsa-miR-7974 hsa-miR-7977 hsa-miR-802 hsa-miR-8057 hsa-miR-8061
hsa-miR-8063 hsa-miR-8064 hsa-miR-8072 hsa-miR-8073 hsa-miR-8085 hsa-miR-8089 hsa-miR-8485 hsa-miR-873-3p hsa-miR-877-3p hsa-miR-887-5p hsa-miR-891a-3p hsa-miR-9-5p hsa-miR-92a-2-5p hsa-miR-92a-3p hsa-miR-92b-3p hsa-miR-93-5p hsa-miR-937-5p hsa-miR-939-3p hsa-miR-939-5p hsa-miR-942-3p hsa-miR-95-5p hsa-miR-9500 hsa-miR-96-5p hsa-miR-98-5p hsa-miR-99a-3p
hsa-miR-99a-5p
